# asymmetric synapse

Organism: Gallus gallus
Source: Gene Ontology annotations
Aspect: cellular component
Evidence codes: IEA electronic annotation

A type of synapse occurring between an axon and a dendritic spine or dendritic shaft. Asymmetric synapses, the most abundant synapse type in the central nervous system, involve axons that contain predominantly spherical vesicles and contain a thickened postsynaptic density. Most or all synapses of this type are excitatory.

Genes annotated directly (2):
- GSG1L (GSG1 like): located in, IEA
- GSG1L2 (GSG1 like 2): located in, IEA

Further genes annotated to more specific terms (208):
SHISA6, CSMD2, RGS7BP, LRRC4C, SEMA4B, ELFN2, ADGRB3, VANGL2, GRIN3A, ABLIM1, DAGLA, LRFN2, ADAM22, PSD, HOMER2, PPP1R19L, DNAJC6, CACNG2, CTNNB1, ATP7A, KCNAB2, LRRC7, ABHD17B, DLG5, GOPC,
YWHAH, VPS35, CACNG4, OPCML, ADAM10, PCLO, RPL7, HOMER1, CACNA1C, KPNA1, DLGAP2, BMPR2, SIGMAR1, KALRN, NPTN, DTNBP1, ABHD17C, PPP1R9A, SHISA9, MAP2, DAPK1, CAMK2D, ALS2, A0A8V0X3V8, PTPRD,
SYNDIG1, SYN2, DVL1, RPS13, SRGAP2, DLG3, NECTIN3, C1QL2, BCR, MAP1A, MAPKAPK3, ERBB4, FYN, ADD1, CAMK1, NEFH, ADCY1, PTK2B, ARHGAP44, ATP2B2, DISC1, SH2D5, DLG1, ELFN1, NETO1,
ADCY8, KLHL17, USP8, GRID2, ADD3, KCNT1, SCRIB, TANC1, PTPRO, SLC8A2, ITGB1, EIF3A, RPL14, GPHN, GRM1, INPP4A, SAMD14, IQSEC3, GRIK3, BSN, LRFN5, GRIA4, SORCS3, RPL6, HOMER3,
PRR7, GRM3, MIB1, HMP19, GRIA2, PPP1R19B, LOC107054133, DMTN, COMT, ABR, SHANK3, NCS1, A0A8V0YC00, KBP, PLEKHA5, CRTAC1, GRIN1, SHANK2, VHL, CALN1, PARK2, TRAPPC4, UBE3B, PAK6, GRIN3B,
A0A8V0Z6U3, PTPRS, RPL8, MPDZ, SYT11, ANP32E, NEURL1, RPL12, PICK1, ADGRA1, ADD2, RPLP0, CAMK2N1, GRIN2B, DGCR8, NGFR, GRM5, CAPZB, CABP1, FBXO45, GRIK1, NOS1, PLXNA4, COX16, PALM,
SLITRK1, DROSHA, ARC, GRID1, INSYN1, CLSTN1, RGS14, GAP43, FAM81A, SLITRK5, MGLL, PAK2, ARHGEF9, GRIA1, SPTBN1, RTN1, GRIK4, CAMK2G, GPER1, FGF22, GPR158, CNKSR2, MAP1B, EPS8, BNIP3,
ARHGAP33, NETO2, PLXNC1, IGSF9B, SORT1, ATP1A1, SHISA8, IQSEC1, INSYN2A, TSC2, PTEN, LRRTM3, NOTCH1, PLPPR4, CACNG3, LOC107049953, DLG2, CLSTN3, GRIN2C, EGLN1, SRCIN1, RGS9, NTRK2, CABP2, PRICKLE1,
C1QL1, AKAP5, ITPR1, NTM, A0A8V0ZAK7, A0A8V0XYT9, DBNL, MYO6

Identifier: GO:0032279
Synonyms: Gray's type I synapse
Parent terms: is a neuron to neuron synapse
Child terms with annotated genes: postsynaptic density (201); asymmetric, glutamatergic, excitatory synapse (9)
